Disease: Uterine Prolapse
Species: Homo sapiens
Database: Rat Genome Database disease ontology annotations
Description: Downward displacement of the UTERUS. It is classified in various degrees: in the first degree the UTERINE CERVIX is within the vaginal orifice; in the second degree the cervix is outside the orifice; in the third degree the entire uterus is outside the orifice.
Identifier: DOID:9004984
Synonyms: Uterine Prolapses; Vaginal Prolapse; Vaginal Prolapses
Parent terms: is a uterine disease; is a Pelvic Organ Prolapse
Evidence codes: IAGP association of genotype and phenotype

Genes annotated directly (2):
- COL1A2 (collagen type I alpha 2 chain): IAGP from ClinVar PMID:25741868
- COL1A1 (collagen type I alpha 1 chain): IAGP from ClinVar PMID:25741868
